# sulfate assimilation

Organism: Aspergillus nidulans FGSC A4
Source: Gene Ontology annotations
Aspect: biological process
Evidence codes: IBA biological aspect of ancestor; IEA electronic annotation; IMP mutant phenotype

The pathways by which inorganic sulfate is processed and incorporated into sulfated compounds.

Genes annotated directly (9):
- AN1769: involved in, IBA; IEA
- ANIA_01752 (sulfite reductase subunit alpha): involved in, IEA
- ANIA_02730 (sulfate permease sB): acts upstream of or within, IMP PMID:5671427
- ANIA_04774 (uroporphyrinogen-III C-methyltransferase): involved in, IEA
- ANIA_07034 (inositol monophosphatase family protein): involved in, IBA
- ANIA_07600 (sulfite reductase (NADPH) subunit beta): involved in, IBA; IEA
- sA: involved in, IBA; IEA | acts upstream of or within, IMP PMID:5671427
- sC (sulfate adenylyltransferase): involved in, IBA; IEA | acts upstream of or within, IMP PMID:2558969; IMP PMID:5671427
- sD: involved in, IBA; IEA | acts upstream of or within, IMP PMID:5671427

Identifier: GO:0000103
Synonyms: sulphate assimilation
Parent terms: is a sulfur compound metabolic process
